microRNA set: mir-6130
Species: Homo sapiens
Database: miEAA, miRBase Family precursor

microRNAs (1):
- hsa-mir-6130
